Organism: Homo sapiens
Source: Harmonizome dataset GO Biological Process Annotations 2015
Set type: biological process

Genes (57):
AATF, BOP1, DROSHA, EBNA1BP2, EIF6, EMG1, GNL1, GNL2, GNL3, GNL3L, GTPBP10, GTPBP4, ISG20L2, LSG1, MALSU1, MRPL10, MRPL36, MRTO4, MTG2, NAF1, NLE1, NOA1, NOP14, NOP16, PES1,
RIOX2, RPL11, RPL14, RPL26, RPL35A, RPL5, RPL7, RPL7A, RPLP0, RPS15, RPS16, RPS17, RPS18, RPS19, RPS21, RPS24, RPS28, RPS6, RPS7, RRN3, RRP36, RRS1, RSL24D1, SBDS, SDAD1,
SNU13, SURF6, TGS1, UTP11, WDR12, WDR55, ZNHIT6

Gene set: ribonucleoprotein complex biogenesis
A cellular process that results in the biosynthesis of constituent macromolecules, assembly, and arrangement of constituent parts of a complex containing RNA and proteins. Includes the biosynthesis of the constituent RNA and protein molecules, and those macromolecular modifications that are involved in synthesis or assembly of the ribonucleoprotein complex. (Gene Ontology, GO_0022613)
Link: http://amigo.geneontology.org/amigo/term/GO:0022613
